# ZNF782 (zinc finger protein 782)

Organism: Homo sapiens
Source: ChEA3 tissue library, osteoblast
Content: genes co-expressed with the factor in samples of this tissue

Co-expressed genes (300):
AC000367.1, ATL3, ERCC6L2, KLHL11, ZNF484, ZNF805, AC092881.1, RNF169, RP11-484L7.2, SLC30A7, SMG1P3, BRWD1, KIAA0825, ZBED6, GCSAML, TECRL, PRDM5, N4BP2, SHOC1, RP11-453N18.1, ERBIN, BIRC6, TIGD1, BICC1, SMG1P1,
GDAP2, MAPK9, ZBTB20, ZNF652, ANKRD36C, TMEM33, UBR5, AP000769.1, PALS2, BMS1P22, ICA1L, STON2, HSBP1P1, CTD-2008O4.1, RP11-277I20.2, H4C4, TAS2R30, TBL1XR1, RP4-777G9.1, PCM1, TULP4, HLA-Z, RPL18P10, ELOBP4, RP11-410C4.2,
RAB37, RP11-272L13.4, TTC34, NFU1P2, ILF2P1, RLIM, TRAPPC2P2, ZNF460, RIMKLBP2, CCDC7, ANKRD36, HLA-DPB2, RPS16P5, CHCHD4P5, RP11-81B10.2, PHB1P2, H2AC21, DUTP7, KCNJ13, TCP11L2, RPS3AP42, AP000857.2, DENND4C, SLC25A47P1, AC004945.1,
TAS2R9, MTRNR2L10, RP11-3K24.3, AC005086.3, HIPK3, DSE, RIMBP3C, APLF, OR3D1P, SNRPGP18, RP11-317B17.4, RPS26P5, AC083875.2, ARHGAP12, CEP85L, RP11-21M7.2, RP11-170N16.2, MTRNR2L13, SHPRH, RP11-613M10.8, RBM15, ZNF451, HAPSTR1, HNRNPA1P68, TMEM14EP,
RP11-176H8.1, MGA, AL358113.1, H4C5, MARK2P8, RTL1, UHRF2P1, H2AC4, CTC-527H23.1, RSU1P3, PLCG2, RPL36AP48, KDM5A, B3GAT1, H4C2, AC093084.1, RP11-393I2.2, H4C6, FAM151B, CTB-159G17.4, ZNF442, RP11-768G7.1, EIF4E2P1, ZNF772, VPS13C,
IL7, H2BC3, RP11-666A8.11, OMG, H1-5, RP1-102G20.4, LRBA, H2AC20, MTRNR2L1, RP11-673D15.7, DYNC2H1, SP3, RP11-1264N5.1, GGNBP1, MTRNR2L12, CATSPERT, HSPD1P11, RP11-201O14.1, ZNF490, PRR13P1, CEP192, RP11-5N19.3, ANGEL2, RP11-2J18.1, RP11-144O23.22,
CSNK1A1, RP11-124L9.1, GPR137C, SLCO4C1, H1-4, BLTP1, APOBEC4, ZNF141, VNN3P, ATG2B, RICTOR, MIB1, AC004076.9, RP11-157K17.5, GPR22, RPL21P23, RP13-461N9.2, CTB-20D2.1, KANSL1L, TRIM33, H2BC13, RALGAPA1P1, RP5-916O11.3, SETX, TNPO1P1,
H2AC15, RO60, FAM204CP, RP11-420B22.2, ZZZ3, H4C16, CCDC171, ANKRD36B, MKRN5P, RP1-27C22.1, EVI2A, CCDC144CP, ANKAR, BMS1P7, RP11-795J1.2, BLID, SUMO2P14, OR7E13P, MCM9, RP11-8L18.3, NBAS, DAOA, KATNBL1P2, AC016549.1, MRPL37P1,
AC007327.6, RP11-430H12.2, TRAJ5, RP11-19G24.2, HERC1, RP1-34B20.21, RP11-532F6.2, POMK, PARGP1, LINGO3, NIP7P3, CEP350, POU5F2, ANGPTL3, STXBP5, FAM133CP, MTRNR2L8, RP11-454F8.2, H2BC10, LHFPL5, H4C3, ANAPC10P1, RP11-307N16.6, KLHL24, PIAS2,
AC074375.1, USP34, PTEN, ANKRD30BL, POU2F1, PCDHGB9P, AC069063.2, SNX2P2, RP11-272L13.2, TRPM7, RP3-453I5.2, RPL17P17, EYA1, SMG1P4, TTN, ADGB, H2AC12, PCNAP1, TRIM17, KRT18P12, IPO8P1, FOXP1, DSEL, DYRK1A, H2AC17,
PPP1R17, OR7E2P, ATMIN, PHF3, DNAH7, FMO3, CSPG4P11, CFL1P3, SPATA31G1, ZNF557, RP11-445J14.1, TNRC6B, RP4-728D4.3, ATM, FRS2, KRT18P31, RP11-767L7.2, ALMS1, ECPAS, DMXL1, GPATCH2, RP11-578F21.1, HECTD1, RP11-43D4.2, B3GALNT1P1,
MS4A6A, RP11-475D10.5, OR12D3, LRIG2, FNIP1, ATAD2B, RP11-351O1.4, HECA, ZNF121, MED13, DYNAP, RP11-180I4.1, RP11-320P11.1, CACUL1, RP11-193I22.2, DDX18P5, SNX13, RP11-424M22.1, COX6CP15, RP11-274B21.1, ZNF415P1, TDRD3, RP11-182I10.2, RB1CC1, REST
